Transcription factor: ZBTB45 (zinc finger and BTB domain containing 45)
Species: Homo sapiens
Database: DoRothEA, low-confidence levels D and E
Confidence scale: A (highest, curated) to E (lowest, predicted from motifs or co-expression)

Confidence E, positive mode of regulation (661):
UQCC4, CINP, PSMF1, SUV39H1, UQCC3, IMP3, ARMC6, EVA1B, POLR2G, DEAF1, YJU2, SPSB2, CYC1, MED22, THAP4, VPS72, ZNF319, RBM15B, ALKBH7, EVI5L, NUBP1, PTGES2, SIGMAR1, VPS25, SLC10A3,
ZNF282, SCAMP2, DPM2, TAF6, AP5S1, TMEM250, LRWD1, FBXO46, TMUB2, SCAND1, CNPPD1, NDUFB11, FTH1, RPUSD1, PSMD3, CCNL1, SLC39A3, TSR3, MARCHF5, CCDC97, TBC1D13, NUDT18, TMEM121, USP5, RPP25L,
ARAF, TMEM101, BCL2L12, PSKH1, PLEKHJ1, COMMD5, NCBP2AS2, CHST10, ALG1, GPANK1, SGTA, LRRC47, TRUB2, UBE2L3, COQ8B, KLHDC3, MEPCE, TMEM147, HDDC3, SLC35C1, ZDHHC12, DCTN3, TRAPPC2L, MAEA, MRPL57,
ZDHHC24, TIMM29, RALY, EPRS1, PSMD4, HRAS, BLVRB, JAGN1, TMEM223, MUL1, CCDC87, KTI12, PDXP, C11orf68, SUGP1, SWSAP1, ARHGDIA, SMPD1, TMEM177, ENTREP3, RTL8A, ZNF142, CTU1, PRR12, SLC25A1,
RANBP3, GSTP1, COQ9, WDR25, RAB11B, RRAGA, LSM4, MAGEF1, RCC1L, MCOLN1, ITPA, TRMT61A, EXOSC4, NKIRAS2, SYDE1, SETD1A, ENDOG, PEX16, NAA38, OGFOD3, BRAT1, TAB1, NME6, LMAN2, PYCR3,
DNTTIP1, TAF1D, TTI2, SLC33A2, RAE1, UBE2I, CCDC71, TBC1D10B, MCAT, MRPS18A, FBXW9, HCFC1, LRP3, MRPS34, NDUFB7, MEA1, SF3A2, ZNF316, NDUFS8, MLST8, C19orf47, IPO13, SPECC1L, PWWP2B, ZNF48,
TRAPPC1, ELP3, INTS5, AP1M1, TMEM115, SAC3D1, AMDHD2, MRPS12, ZNF784, EPN1, HSPBP1, ARF5, ZNF219, MTX1, THAP7, ZNF71, PDAP1, MRPL28, ZC3HC1, GTF2F1, SURF2, FBXL19, POLR3H, MGAT1, TBCB,
POP7, UPF1, ERCC2, RPS6KA4, FLOT2, PMVK, REL, MYG1, DGCR2, EIF6, MRM3, CTDNEP1, NELFB, DDA1, UBL4A, CTDSP1, TUSC2, REX1BD, DOLK, MRPS17, PYM1, MRPL36, NDUFAF3, SLC25A11, C6orf136,
TIMM50, BRPF1, RPAP1, TRMT2A, UROD, TOR2A, XRCC1, USP19, ZNF865, YIPF3, MRPS24, FARSA, SNRPC, VPS33A, ZSCAN22, SMYD5, TOM1, PIN1, TMEM187, UNC93B1, JOSD2, TNRC18, YDJC, PIAS4, RAB1B,
R3HCC1, SLC61A1, PEX11B, TTLL12, ZNF428, RBM42, ZBTB42, FIZ1, TAF6L, BLOC1S4, MRPL2, GADD45GIP1, ELP6, PUF60, G6PC3, C19orf25, UBE2M, MGRN1, OTUB1, TBL3, THAP11, TPGS1, TBCC, CAPN1, LSM14B,
RAB40C, CCDC12, DNAJC30, ZNF622, NUP62, NAGPA, RNF26, ABT1, EEF2KMT, HOMEZ, SNAP47, SUPT4H1, ZC3H4, ZNF324B, VPS51, C19orf53, MLF2, GPKOW, REXO1, FRAT1, BTBD2, JMJD4, H1-10, STK25, C1orf35,
TRAPPC5, ARHGAP1, NUDCD3, BRF2, MEGF8, PSMD8, BICRA, RNF167, PYCR2, RFX1, PPP5C, MRPS26, TMEM9, STOML1, NABP2, PAK4, NHLRC1, LCMT2, PGLS, ASB13, IDH3B, MZT2B, GSK3A, PEX10, ZBTB7A,
B9D2, DCPS, RUVBL2, MRM2, SCNM1, RIC8A, RNPEPL1, POLR2E, EXOSC5, SCAMP4, NR2C2AP, SLC35B2, TECPR1, GRWD1, SDHAF2, SLC35F6, ZNF580, GPX1, SNAPIN, TSSC4, AKT1S1, ZNF837, FAM86C1P, CHCHD5, KAT5,
TRAPPC9, RFXANK, BLOC1S3, ZFP41, TIMM13, ERI3, KIAA2013, RPTOR, STOML2, LYPLA2, ZNF777, MRPL10, ZNF687, TMEM160, BORCS6, DCAF15, TMEM161A, ZNF771, RITA1, PRRT3, ZMAT5, NLRX1, ZFPM1, ZNF579, CACTIN,
ACTL10, FAM32A, ADPRS, TRAPPC12, TUSC1, SART1, RIOX1, ZNF768, NAT14, CD2BP2, ZBTB22, MRPS18C, MED18, ZNF646, ADAT3, PSMB5, CCNQ, WDR18, FADD, FTSJ3, DDX54, RNF187, TYSND1, MED16, MRPL49,
YIPF2, EID2, PEX14, PFN1, CCDC51, SHARPIN, LENG9, PPP2R1A, POLR2I, COPS7A, TOLLIP, ZNF668, MRPS2, NSUN5, LDOC1, INKA1, AAR2, TRIR, HMG20B, DBR1, PGP, CPLANE2, CDK5, GPAA1, STUB1,
MED19, VPS11, DDX49, AP2S1, ZNF787, TMEM102, POLDIP2, ZNF747, PIGS, MRPL43, MOSPD3, VAC14, ZNF524, B3GALT6, ZNF628, ZFPL1, VPS18, THEM6, CLPTM1, PRMT6, ECSIT, SF3B5, HPS6, UCK1, SMARCB1,
URM1, ATP6AP1, FAM174C, INTS15, TRIM28, TMEM198, ZNF672, ESS2, SKIL, MPG, IRF2BP1, PRPF31, EMC6, ZNF408, SIX5, MYPOP, IDH3G, UBL7, DOHH, AURKAIP1, HIRIP3, GNA11, PRDX5, MTRES1, NDUFB10,
UBE2J2, SURF6, TSLIG3C, ELOF1, ARFGAP2, POLR2C, MRPS23, TARS2, UBTF, SSNA1, VWA1, LRFN3, LENG1, CHMP1A, PRKCSH, COG8, SCAF1, C6orf47, UBE2V1, PAOX, GPATCH3, CORO1B, REPIN1, CHERP, NRL,
ARL5B, PPP6R1, NUDT16L1, SGF29, ZNF688, ALG12, SF3B4, PYGO2, MRPS21, DNAL4, DPP9, FBXL15, HECTD3, NMRAL1, CHTF8, ATP6V1F, DUS2, ITCH, MEN1, TMEM109, OXLD1, DNAAF5, MRPL58, SLC35A4, FZD8,
STK16, CCDC106, WDR24, ZNF444, HDHD3, TMEM203, PUSL1, FAAP20, TSEN34, CITED4, PPP1CA, NCDN, PRCC, TEX264, PDF, RHBDD3, RPS19BP1, PSMG3, GNB2, VPS4A, CYB561A3, ARMC5, ALG3, AP1B1, RMND5B,
LAMTOR1, ABHD8, RPUSD2, RNF220, TMEM53, SDF4, SLX9, MIEF2, PRPF6, PPP2R5D, BCL7C, CRTC1, POLR2L, SPHK2, GFER, BRMS1, CLTA, ANAPC11, TRIP6, PEPD, ZNF526, BCL7B, UFSP1, MBLAC1, EEFSEC,
CBX6, ZNF414, CCM2, ZNF174, RNF25, TIMM17B, CLPP, NAIF1, GIPC1, SPRYD3, CLTB, ZNF205, GAS2L1, MAP1S, WIZ, NDUFV3, CYB5R1, C19orf48P, NUDT22, SNAPC2, FAM50B, CHD4, ACP2, MOCS3, CPTP,
FAM91A1, ZSWIM1, DYNLRB1, SLC38A7, MTG2, TADA3, GCDH, SCAP, MICOS13, DGCR8, CENPB, NDUFS3, DNAJB12, TUFM, DHX30, ZNF696, CANT1, NOSIP, POP4, BOLA1, ZNF213, TRADD, AP2M1, TPRG1L, ZNF446,
MANBAL, POLRMT, CHMP6, CUTA, DDX3X, COMTD1, AP1S1, MAZ, FXR2, ABCD1, MRM1, TIGD5, PANK4, MIF4GD, ZNHIT2, CCDC124, WDR81, JMJD8, NR1H2, SNX17, DMAC2, XTBD1, SIRT6, SLC27A4, TACO1,
ZNF574, TMEM186, MOB3A, SNX12, RAVER1, LAGE3, RNH1, ANTKMT, SDHAF1, SCRIB, NR2F6, MRPL4, KATNB1, TXN2, GET3, ALKBH4, MVB12A, C8orf82, MON1A, KEAP1, ZNF576, ERAL1, AAMP, TMEM179B, PARS2,
TIMM22, C12orf43, BTBD6, LRRC14, ATP13A3, CACFD1, MGAT2, TMEM238, ZNF653, SCAMP3, ANKRD54
